microRNA set: Cytokine-cytokine receptor interaction
Species: Mus musculus
Database: miEAA, KEGG mature

microRNAs (314):
mmu-let-7a-5p, mmu-let-7b-5p, mmu-let-7c-5p, mmu-let-7d-5p, mmu-let-7e-5p, mmu-let-7f-5p, mmu-let-7g-5p, mmu-let-7i-5p, mmu-miR-101a-3p, mmu-miR-105, mmu-miR-106a-5p, mmu-miR-106b-5p, mmu-miR-10a-5p, mmu-miR-10b-5p, mmu-miR-1187, mmu-miR-1188-5p, mmu-miR-1192, mmu-miR-1194, mmu-miR-1195, mmu-miR-1197-3p, mmu-miR-1198-5p, mmu-miR-1199-5p, mmu-miR-122-5p, mmu-miR-124-3p, mmu-miR-1249-3p,
mmu-miR-1251-5p, mmu-miR-125a-3p, mmu-miR-125a-5p, mmu-miR-125b-5p, mmu-miR-1264-3p, mmu-miR-1264-5p, mmu-miR-126a-5p, mmu-miR-128-3p, mmu-miR-129-1-3p, mmu-miR-129-2-3p, mmu-miR-129-5p, mmu-miR-130a-3p, mmu-miR-130b-3p, mmu-miR-132-3p, mmu-miR-133a-3p, mmu-miR-133b-3p, mmu-miR-135b-5p, mmu-miR-136-5p, mmu-miR-139-5p, mmu-miR-140-5p, mmu-miR-141-3p, mmu-miR-142a-3p, mmu-miR-144-3p, mmu-miR-145a-5p, mmu-miR-146a-5p,
mmu-miR-149-5p, mmu-miR-150-5p, mmu-miR-151-5p, mmu-miR-153-3p, mmu-miR-155-5p, mmu-miR-15a-5p, mmu-miR-16-5p, mmu-miR-17-5p, mmu-miR-181a-5p, mmu-miR-181b-5p, mmu-miR-1839-5p, mmu-miR-184-3p, mmu-miR-1843a-5p, mmu-miR-186-5p, mmu-miR-187-3p, mmu-miR-188-5p, mmu-miR-1896, mmu-miR-1897-5p, mmu-miR-1903, mmu-miR-190a-5p, mmu-miR-1927, mmu-miR-1933-3p, mmu-miR-1934-5p, mmu-miR-193a-3p, mmu-miR-193b-3p,
mmu-miR-1941-5p, mmu-miR-1942, mmu-miR-1943-5p, mmu-miR-1946a, mmu-miR-1946b, mmu-miR-1949, mmu-miR-1953, mmu-miR-1955-3p, mmu-miR-1958, mmu-miR-1961, mmu-miR-1967, mmu-miR-1968-5p, mmu-miR-196a-5p, mmu-miR-196b-5p, mmu-miR-1971, mmu-miR-1981-5p, mmu-miR-199a-5p, mmu-miR-19a-3p, mmu-miR-19b-3p, mmu-miR-1b-5p, mmu-miR-200a-3p, mmu-miR-202-3p, mmu-miR-204-5p, mmu-miR-205-5p, mmu-miR-207,
mmu-miR-20a-5p, mmu-miR-20b-5p, mmu-miR-210-3p, mmu-miR-211-5p, mmu-miR-212-3p, mmu-miR-212-5p, mmu-miR-2136, mmu-miR-2139, mmu-miR-214-3p, mmu-miR-21a-5p, mmu-miR-22-3p, mmu-miR-223-3p, mmu-miR-23a-3p, mmu-miR-23b-3p, mmu-miR-24-3p, mmu-miR-25-3p, mmu-miR-26a-5p, mmu-miR-27a-3p, mmu-miR-27b-3p, mmu-miR-28a-5p, mmu-miR-290a-3p, mmu-miR-290a-5p, mmu-miR-291a-3p, mmu-miR-292a-3p, mmu-miR-292a-5p,
mmu-miR-294-3p, mmu-miR-295-3p, mmu-miR-296-3p, mmu-miR-296-5p, mmu-miR-297a-5p, mmu-miR-297b-3p, mmu-miR-297b-5p, mmu-miR-297c-5p, mmu-miR-298-5p, mmu-miR-29a-3p, mmu-miR-29b-2-5p, mmu-miR-29b-3p, mmu-miR-301b-3p, mmu-miR-302a-3p, mmu-miR-302b-3p, mmu-miR-302d-3p, mmu-miR-3059-5p, mmu-miR-3060-3p, mmu-miR-3064-5p, mmu-miR-3066-5p, mmu-miR-3069-3p, mmu-miR-3072-3p, mmu-miR-3076-5p, mmu-miR-3081-3p, mmu-miR-3082-5p,
mmu-miR-3085-3p, mmu-miR-3086-3p, mmu-miR-3087-3p, mmu-miR-3089-5p, mmu-miR-3095-3p, mmu-miR-3097-3p, mmu-miR-30a-5p, mmu-miR-30b-5p, mmu-miR-30c-5p, mmu-miR-30d-5p, mmu-miR-30e-5p, mmu-miR-31-5p, mmu-miR-3100-5p, mmu-miR-3102-3p, mmu-miR-3102-5p, mmu-miR-3103-3p, mmu-miR-3104-5p, mmu-miR-3106-5p, mmu-miR-3108-5p, mmu-miR-3109-3p, mmu-miR-3110-5p, mmu-miR-3112-5p, mmu-miR-32-5p, mmu-miR-324-3p, mmu-miR-329-3p,
mmu-miR-33-5p, mmu-miR-335-3p, mmu-miR-338-5p, mmu-miR-339-5p, mmu-miR-340-5p, mmu-miR-342-3p, mmu-miR-3470a, mmu-miR-3470b, mmu-miR-3471, mmu-miR-3473b, mmu-miR-3473c, mmu-miR-3473d, mmu-miR-34b-5p, mmu-miR-350-3p, mmu-miR-351-5p, mmu-miR-362-3p, mmu-miR-362-5p, mmu-miR-363-3p, mmu-miR-363-5p, mmu-miR-367-3p, mmu-miR-370-3p, mmu-miR-376b-3p, mmu-miR-376c-3p, mmu-miR-377-3p, mmu-miR-378a-3p,
mmu-miR-378b, mmu-miR-380-3p, mmu-miR-381-3p, mmu-miR-384-5p, mmu-miR-3965, mmu-miR-3968, mmu-miR-410-5p, mmu-miR-425-5p, mmu-miR-431-5p, mmu-miR-434-3p, mmu-miR-448-3p, mmu-miR-450b-3p, mmu-miR-453, mmu-miR-466a-3p, mmu-miR-466a-5p, mmu-miR-466b-3p, mmu-miR-466c-3p, mmu-miR-466d-3p, mmu-miR-466d-5p, mmu-miR-466e-3p, mmu-miR-466e-5p, mmu-miR-466f-3p, mmu-miR-466g, mmu-miR-466h-3p, mmu-miR-466h-5p,
mmu-miR-466i-3p, mmu-miR-466i-5p, mmu-miR-466j, mmu-miR-466k, mmu-miR-466l-3p, mmu-miR-466l-5p, mmu-miR-466m-3p, mmu-miR-466m-5p, mmu-miR-466n-3p, mmu-miR-466n-5p, mmu-miR-466o-3p, mmu-miR-466p-3p, mmu-miR-466p-5p, mmu-miR-466q, mmu-miR-467a-5p, mmu-miR-467f, mmu-miR-467g, mmu-miR-468-3p, mmu-miR-484, mmu-miR-487b-3p, mmu-miR-495-3p, mmu-miR-501-5p, mmu-miR-503-5p, mmu-miR-504-5p, mmu-miR-509-5p,
mmu-miR-5098, mmu-miR-5099, mmu-miR-5101, mmu-miR-5108, mmu-miR-511-3p, mmu-miR-511-5p, mmu-miR-5125, mmu-miR-5127, mmu-miR-5135, mmu-miR-532-3p, mmu-miR-539-3p, mmu-miR-541-5p, mmu-miR-546, mmu-miR-582-5p, mmu-miR-590-3p, mmu-miR-592-5p, mmu-miR-654-3p, mmu-miR-664-3p, mmu-miR-665-3p, mmu-miR-667-3p, mmu-miR-669b-5p, mmu-miR-669e-5p, mmu-miR-669f-3p, mmu-miR-669i, mmu-miR-669j,
mmu-miR-669m-3p, mmu-miR-669m-5p, mmu-miR-669n, mmu-miR-670-5p, mmu-miR-673-5p, mmu-miR-674-5p, mmu-miR-675-3p, mmu-miR-679-5p, mmu-miR-687, mmu-miR-692, mmu-miR-694, mmu-miR-695, mmu-miR-697, mmu-miR-698-3p, mmu-miR-703, mmu-miR-705, mmu-miR-706, mmu-miR-708-5p, mmu-miR-709, mmu-miR-712-5p, mmu-miR-713, mmu-miR-717, mmu-miR-743a-3p, mmu-miR-743b-3p, mmu-miR-758-3p,
mmu-miR-759, mmu-miR-761, mmu-miR-764-5p, mmu-miR-7b-5p, mmu-miR-804, mmu-miR-871-5p, mmu-miR-876-3p, mmu-miR-876-5p, mmu-miR-9-5p, mmu-miR-92a-2-5p, mmu-miR-92a-3p, mmu-miR-92b-3p, mmu-miR-93-5p, mmu-miR-98-5p
